Absent Eyelids MP:0001341
Mus musculus, Enrichr library MGI Mammalian Phenotype Level 4 2024

Set type: genes associated with a phenotype
Resource: http://www.informatics.jax.org/

Genes (10):
Cecr2, Celsr1, Egfr, Fgfr2, Frem1, Gab1, Scrib, Tfap2a, TP63, Zfp750
